Organism: Homo sapiens
Source: ChEA3, GTEx co-expression library
Content: the 300 genes whose expression follows the factor's most closely across GTEx samples

Co-expressed genes (300):
MYO1A, CDHR2, MEP1A, CDHR5, APOBEC1, SLC6A19, TMEM253, MUC3A, MUC17, MEP1B, GUCA2A, TMIGD1, SLC10A2, ACSL5, ALPI, GUCY2C, VIL1, FABP2, SLC51B, NAALADL1, SLC7A9, HKDC1, SI, C3orf85, SLC15A1,
AMN, MYO7B, AOC1, MS4A10, ENPEP, MALRD1, ANKRD40CL, MISP, TREH, TUBAL3, BTNL3, CEACAM18, SLC5A9, SLC23A1, ANPEP, CPO, MS4A8, XPNPEP2, BAIAP2L2, TM6SF2, EPS8L3, SLC5A1, UGT2A3, PLS1, SLC13A2,
REG4, CLRN3, ANKS4B, TM4SF20, CHST5, DPEP1, SLC17A8, MYRFL, LINC02000, CES2, APOA4, B3GALT5, CLCA1, MUC2, DGAT1, MARVELD3, SMIM24, GUCA2B, ENTPD8, SLC13A1, ANXA13, ATOH1, ADGRG7, TBX10, SMIM31,
MOGAT3, MUC13, RBP2, ACE2, SLC39A4, PLCB3, USH1C, MTTP, NHERF4, BCL2L15, PTPRH, ISX, C11orf86, LINC00974, CDH17, KCNJ13, DQX1, SPINK4, ERICH4, LRRC19, CLDN15, HHLA2, GBA3, EPCAM, FAM151A,
DEFA6, TDP2, SLC28A2, PHGR1, GPR35, LINC02313, MROH3P, BTNL8, ZZEF1, SLC3A1, LINC01648, AGR3, OAT, MGAT4B, LRRC75A, ACE, ALDOB, HEPACAM2, HNF4A, SLC1A1, CDKN2B-AS1, CASP16P, PEPD, TMEM37, MOGAT2,
PCK2, TSPAN8, GPA33, SLC6A20, KRT20, DEFA5, P2RY4, SLC37A1, SULT1A2, FABP6, DDC, SLC23A3, PPP1R14D, MGAM, CDX1, PRR15, TMEM45B, UGT1A10, GLOD5, EFNA2, SCIN, TMC5, TINAG, NR1I2, NLRP6,
SMPD3, PRELID2, PDE9A, CDX2, TRPM5, LINC00479, URAD, CGN, SLC46A3, SLC52A1, SLC67A1, GNA11, PYY, HSD17B2, ITLN2, ST14, PHLPP2, ZG16, CLDN3, SACK1E, APOB, ADTRP, HTR4, CLDN7, CCL25,
GSDMB, CASP6, SEMA4G, DNASE1, HSD17B11, IHH, FADS6, NR1H4, HECTD3, KRT8, PLAAT2, SLC35G1, CYP4F12, TMEM139, TMEM236, SLC17A4, CALML4, SLC44A4, TJP3, SLC5A12, HTR3E, AKR7L, CORO2A, PRAP1, TRIM15,
PRORY, ACY3, CYP3A5, CD2AP, VILL, UGT2B17, BCO1, RETNLB, CAPN13, PLB1, SLC51A, CASP7, ALDH18A1, GCNT3, PAX4, ARHGEF16, TMEM92, BPNT1, SOAT2, SLC35D2, RBMY2EP, LINC01843, HNF1A, ATP1A1, SLC35A3,
LRRC31, C1orf115, SMPDL3A, LGALS4, CYP3A4, DSG2, DPP4, KHK, SELENOP, MGAT4A, PRR15L, GDA, ANO9, PRSS8, KLC4, SLC2A5, AKR1C3, TMC4, CARD10, ENTPD5, HSD11B2, DENND1B, MGAM2, PBLD, NBPF4,
VSIG10, CAPN5, DMBT1, HOXB9, KCNA6, ST6GALNAC1, SMIM22, PLA2G12B, PLEKHG6, TMEM106C, CNDP2, ABO, FABP1, ARR3, MTMR11, PGCKA1, GSKIP, KRT19, SLC25A5, PTGR1, MAOA, GIPC2, CHP2, B3GNT6, RXFP4,
TMEM150B, GBP3, DOLPP1, C1QTNF12, GSTM4, VDR, TNFRSF11A, HEPH, SULT1C3, INAVA, TKFC, LINC01133, LINC02441, TRIM31, GIMD1, FUCA1, TMEM82, FOXH1, PLEKHJ1, LCOR, SLC39A5, CES3, SLC37A4, OMP, TPSG1

Transcription factor: HNF4G (hepatocyte nuclear factor 4 gamma)
